Disease: autosomal recessive spinocerebellar ataxia 17
Species: Homo sapiens
Database: Rat Genome Database disease ontology annotations
Description: An autosomal recessive cerebellar ataxia that has material basis in homozygous mutation in the CWF19L1 gene on chromosome 10q24.
Identifier: DOID:0080064
Synonyms: CWF19L1-RELATED CONDITION; SCAR17
Parent terms: is a autosomal recessive cerebellar ataxia
Evidence codes: IAGP association of genotype and phenotype

Genes annotated directly (1):
- CWF19L1 (CWF19 like cell cycle control factor 1): IAGP from ClinVar; IAGP from OMIM; IAGP from ClinVar PMID:25361784; 3 more
